PE(24:1(15Z)/18:3(9Z,12Z,15Z))
Homo sapiens, Harmonizome dataset HMDB Metabolites of Enzymes

Link: http://www.hmdb.ca/metabolites/HMDB09755
Set type: metabolite
Association: protein-metabolite associations by manual literature curation
Measurement: association by literature curation

Genes (42):
PLA2G12B, ATP10D, PEBP4, PLD1, PLD2, PLA2G4B, CEPT1, ATP8A2, PLA2G3, ATP8B4, PLTP, PLSCR5, PLD3, PEBP1, PLA2G4A, SELENOI, PLA2G10, PLA2G2E, PLA2G1B, PLSCR1, ATP8B3, ABHD4, PLD4, PLSCR3, PISD,
PEMT, PLSCR2, ATP10A, PLA2G6, PLA2G5, ATP8B2, ATP8B1, ATP10B, PLSCR4, ATP8A1, ATP9A, PLA2G2F, NAPEPLD, ATP11B, ATP11A, ATP11C, PLA2G2D
